Structure: urethra (part 2 of 2)
Species: Mus musculus
Database: Alliance of Genome Resources curated wild-type expression
Description: The urethra (TS:21-TS:28) links the bladder/primitive bladder to the outside of the embryo. At TS:21 it is part of the urinary system. The urethra becomes sex-specific from TS:23. It is subdivided into pelvic urethra (located within the body of the embryo) and phallic urethra of male/female (located within the genital tubercle). Pelvic urethra is derived from the caudal urogenital sinus and phallic urethra is derived from urethral plate epithelium.
Identifier: EMAPA:30901
Parent terms: part of urinary system; part of lower urinary tract
Child terms with annotated genes: urethra of male (2304); urethral plate (53); urethra of female (1286); pelvic urethra (447); phallic urethra (132); nerve of urethra (14); urethra epithelium (137); urethra mesenchyme (36); urethra muscle (7); urethra mucosa (2)
Aspect: anatomical structure
Further genes annotated only to more specific terms: 2422

Genes expressed here, continued:
- Lhx4: (TS22, RNA in situ) PMID:14681479
- Lhx8 (LIM homeobox protein 8): (TS22, RNA in situ) PMID:14681479
- Lig1: (TS22, RNA in situ) PMID:14681479
- Liph: (TS23, RNA in situ) PMID:21267068
- Litaf: (TS23, RNA in situ) PMID:21267068
- Llgl1: (TS22, RNA in situ) PMID:14681479
- Loricrin: (TS23, RNA in situ) PMID:21267068
- Lpcat4: (TS22, RNA in situ) PMID:14681479
- Lpl: (TS22, RNA in situ) PMID:14681479
- Lratd1: (TS23, RNA in situ) PMID:21267068
- Lrp5: (TS22, RNA in situ) PMID:14681479
- Lrp6: (TS22, RNA in situ) PMID:14681479
- Lrrc3: (TS22, RNA in situ) PMID:14681479
- Lsamp: (TS22, RNA in situ) PMID:14681479
- Lsr: (TS23, RNA in situ) PMID:21267068
- Lta4h: (TS22, RNA in situ) PMID:14681479
- M6pr: (TS25, RNA in situ) PMID:1319896
- Macroh2a1 (macroH2A.1 histone): (TS22, RNA in situ) PMID:14681479
- Mafb: (TS23, RNA in situ) PMID:21267068; (TS22, RNA in situ) PMID:14681479
- Mal2: (TS23, RNA in situ) PMID:21267068
- Man1a: (TS22, RNA in situ) PMID:14681479; (TS23, RNA in situ) PMID:21267068
- Man1a2 (mannosidase, alpha, class 1A, member 2): (TS22, RNA in situ) PMID:14681479
- Man2b1: (TS22, RNA in situ) PMID:14681479
- Manba: (TS22, RNA in situ) PMID:14681479
- Mansc1: (TS22, RNA in situ) PMID:14681479
- Maoa: (TS22, RNA in situ) PMID:14681479
- Maob: (TS22, RNA in situ) PMID:14681479
- Map2k1: (TS22, RNA in situ) PMID:14681479
- Map2k2: (TS22, RNA in situ) PMID:14681479
- Map2k3: (TS22, RNA in situ) PMID:14681479
- Map2k4: (TS22, RNA in situ) PMID:14681479
- Map3k5: (TS22, RNA in situ) PMID:14681479
- Map4k3: (TS22, RNA in situ) PMID:14681479
- Mapk1: (TS22, RNA in situ) PMID:14681479
- Mapk3: (TS22, RNA in situ) PMID:14681479
- Mapk6: (TS22, RNA in situ) PMID:14681479
- Mapkapk3: (TS23, RNA in situ) PMID:21267068
- Marcksl1: (TS22, RNA in situ) PMID:14681479
- Mars1: (TS22, RNA in situ) PMID:14681479
- Marveld2: (TS23, RNA in situ) PMID:21267068
- Maz: (TS22, RNA in situ) PMID:29432158
- Mbd2: (TS22, RNA in situ)
- Mboat1: (TS22, RNA in situ) PMID:14681479; (TS23, RNA in situ) PMID:21267068
- Mcm5: (TS22, RNA in situ) PMID:14681479
- Mcm7 (minichromosome maintenance complex component 7): (TS22, RNA in situ) PMID:14681479
- Mdh1: (TS22, RNA in situ) PMID:14681479
- Mdh2: (TS22, RNA in situ) PMID:14681479
- Mdk: (TS22, RNA in situ) PMID:14681479
- Me1: (TS22, RNA in situ) PMID:14681479
- Me3: (TS22, RNA in situ) PMID:14681479
- Mecom: (TS22, RNA in situ) PMID:14681479
- Med14: (TS22, RNA in situ) PMID:14681479
- Meis2: (TS22, RNA in situ) PMID:14681479
- Melk: (TS23, RNA in situ) PMID:21267068; (TS22, RNA in situ) PMID:14681479
- Memo1: (TS22, RNA in situ) PMID:14681479
- Mfng: (TS22, RNA in situ) PMID:14681479
- Mgat4a: (TS22, RNA in situ) PMID:14681479
- Mgat5: (TS22, RNA in situ) PMID:14681479
- Mgll: (TS22, RNA in situ) PMID:14681479
- Mgp: (TS22, RNA in situ) PMID:14681479
- Mgst1: (TS23, RNA in situ) PMID:21267068; (TS22, RNA in situ) PMID:14681479
- Mgst3: (TS23, RNA in situ) PMID:21267068; (TS22, RNA in situ) PMID:14681479
- Mid1: (TS24, RNA in situ) PMID:9467009
- Mif: (TS22, RNA in situ) PMID:14681479
- Mindy2: (TS23, RNA in situ) PMID:21267068
- Mir204: (TS23, RNA in situ) PMID:21267068
- Mir291a: (TS23, RNA in situ) PMID:21267068
- Mir31 (microRNA 31): (TS23, RNA in situ) PMID:21267068
- Mki67: (TS22, RNA in situ) PMID:14681479
- Mmp15: (TS22, RNA in situ) PMID:14681479
- Mphosph10: (TS23, RNA in situ) PMID:21267068
- Mrap: (TS23, RNA in situ) PMID:21267068
- Msmo1: (TS22, RNA in situ) PMID:14681479
- Mt1: (TS23, RNA in situ) PMID:21267068
- Mthfd1: (TS22, RNA in situ) PMID:14681479
- Mtmr6: (TS22, RNA in situ) PMID:14681479
- Mtpn: (TS22, RNA in situ) PMID:14681479
- Mup11: (TS21, RNA in situ)
- Mupc: (TS22, RNA in situ) PMID:14681479
- Mvk: (TS22, RNA in situ) PMID:14681479
- Myb: (TS22, RNA in situ) PMID:14681479; (TS23, RNA in situ) PMID:21267068
- Mybbp1a: (TS22, RNA in situ) PMID:14681479; (TS23, RNA in situ) PMID:21267068
- Mycl: (TS23, RNA in situ) PMID:21267068
- Mycn: (TS23, RNA in situ) PMID:21267068
- Mylk: (TS23, RNA in situ) PMID:11121372
- Naaladl2 (N-acetylated alpha-linked acidic dipeptidase-like 2): (TS23, RNA in situ) PMID:21267068
- Nampt: (TS22, RNA in situ) PMID:14681479
- Nars1: (TS22, RNA in situ) PMID:14681479
- Ncf1: (TS22, RNA in situ) PMID:14681479
- Ncmap: (TS23, RNA in situ) PMID:21267068
- Ndfip2: (TS23, RNA in situ) PMID:21267068
- Ndn: (TS22, RNA in situ) PMID:14681479
- Ndufb3: (TS22, RNA in situ) PMID:14681479
- Ndufs1: (TS22, RNA in situ) PMID:14681479
- Ndufs2: (TS22, RNA in situ) PMID:14681479
- Nectin4: (TS23, RNA in situ) PMID:21267068
- Negr1: (TS22, RNA in situ) PMID:14681479
- Nek6 (NIMA (never in mitosis gene a)-related expressed kinase 6): (TS22, RNA in situ) PMID:14681479
- Nek7: (TS22, RNA in situ) PMID:14681479
- Neurod4: (TS22, RNA in situ) PMID:17953485
- Neurog1: (TS22, RNA in situ) PMID:17953485; (TS22, RNA in situ) PMID:14681479
- Neurog2: (TS22, RNA in situ) PMID:17953485; (TS22, RNA in situ) PMID:14681479
- Nf2: (TS22, RNA in situ) PMID:14681479
- Nfe2l2: (TS22, RNA in situ) PMID:14681479
- Nkain4: (TS22, RNA in situ) PMID:14681479
- Nkx2-4: (TS22, RNA in situ) PMID:14681479
- Nkx3-1: (TS22, RNA in situ) PMID:9142502
- Nme1: (TS22, RNA in situ) PMID:14681479
- Nme7 (NME/NM23 family member 7): (TS22, RNA in situ) PMID:14681479
- Nnt: (TS22, RNA in situ) PMID:14681479
- Noc3l: (TS23, RNA in situ) PMID:21267068
- Nod1: (TS23, RNA in situ) PMID:21267068
- Nop14: (TS23, RNA in situ) PMID:21267068
- Nos1: (TS22, RNA in situ) PMID:14681479
- Notch3: (TS22, RNA in situ) PMID:14681479
- Npepps: (TS23, RNA in situ) PMID:21267068
- Nr1d2: (TS22, RNA in situ) PMID:14681479
- Nr2f2: (TS22, RNA in situ) PMID:14681479
- Nr2f6: (TS22, RNA in situ) PMID:14681479
- Nr4a2: (TS22, RNA in situ) PMID:14681479
- Nr5a1: (TS22, RNA in situ) PMID:14681479
- Nrip1: (TS23, RNA in situ) PMID:21267068; (TS22, RNA in situ) PMID:14681479
- Nrn1: (TS23, RNA in situ) PMID:21267068
- Ntan1: (TS22, RNA in situ) PMID:14681479
- Ntm: (TS22, RNA in situ) PMID:14681479
- Nudc: (TS22, RNA in situ) PMID:14681479
- Nudt2: (TS22, RNA in situ) PMID:14681479
- Nudt21: (TS22, RNA in situ) PMID:14681479
- Nuf2: (TS22, RNA in situ) PMID:14681479
- Nxpe2: (TS23, RNA in situ) PMID:21267068
- Ocln: (TS22, RNA in situ) PMID:14681479
- Ogdh: (TS22, RNA in situ) PMID:14681479
- Ogt: (TS22, RNA in situ) PMID:14681479
- Os9: (TS22, RNA in situ) PMID:14681479
- Osbpl3: (TS23, RNA in situ) PMID:21267068
- Osbpl6: (TS23, RNA in situ) PMID:21267068
- Otp: (TS22, RNA in situ) PMID:14681479
- Otx2: (TS22, RNA in situ) PMID:14681479
- Ovol1: (TS23, RNA in situ) PMID:21267068
- P3h4: (TS22, RNA in situ) PMID:14681479
- P4ha3: (TS22, RNA in situ) PMID:14681479
- Pabpc6: (TS23, RNA in situ) PMID:21267068
- Pafah1b2: (TS22, RNA in situ) PMID:14681479
- Pak1: (TS22, RNA in situ) PMID:14681479
- Pak4: (TS22, RNA in situ) PMID:14681479
- Pakap: (TS23, RNA in situ) PMID:21267068
- Palm3: (TS23, RNA in situ) PMID:21267068
- Pank1: (TS22, RNA in situ) PMID:14681479; (TS23, RNA in situ) PMID:21267068
- Pank4: (TS22, RNA in situ) PMID:14681479
- Papola: (TS22, RNA in situ) PMID:14681479
- Papss1: (TS22, RNA in situ) PMID:14681479
- Paqr6 (progestin and adipoQ receptor family member VI): (TS23, RNA in situ) PMID:21267068
- Parva: (TS22, RNA in situ) PMID:14681479
- Patz1 (POZ (BTB) and AT hook containing zinc finger 1): (TS22, RNA in situ) PMID:14681479; (TS23, RNA in situ) PMID:21267068
- Pawr: (TS23, RNA in situ) PMID:21267068
- Pax6: (TS22, RNA in situ) PMID:17953485
- Pax7 (paired box 7): (TS23, RNA in situ) PMID:21267068; (TS22, RNA in situ) PMID:14681479; 1 more
- Pax9: (TS23, RNA in situ) PMID:21267068
- Paxbp1: (TS22, RNA in situ) PMID:14681479
- Pbk: (TS22, RNA in situ) PMID:14681479
- Pcdh17: (TS22, RNA in situ) PMID:14681479
- Pcdha: (TS22, RNA in situ) PMID:14681479
- Pcx: (TS22, RNA in situ) PMID:14681479
- Pcyt2: (TS22, RNA in situ) PMID:14681479
- Pdcd4: (TS23, RNA in situ) PMID:21267068
- Pde3a: (TS22, RNA in situ) PMID:14681479; (TS23, RNA in situ) PMID:21267068
- Pde3b: (TS22, RNA in situ) PMID:14681479
- Pde5a: (TS22, RNA in situ) PMID:14681479
- Pde6d: (TS22, RNA in situ) PMID:14681479
- Pde7a: (TS22, RNA in situ) PMID:14681479
- Pdgfa: (TS23, RNA in situ) PMID:21267068
- Pdgfc: (TS23, immunohistochemistry) PMID:11744381; (TS23, RNA in situ) PMID:21267068
- Pdhb: (TS22, RNA in situ) PMID:14681479
- Pdk1: (TS23, RNA in situ) PMID:21267068
- Pdk3: (TS22, RNA in situ) PMID:14681479
- Pdlim1: (TS23, RNA in situ) PMID:21267068
- Pdlim5 (PDZ and LIM domain 5): (TS23, RNA in situ) PMID:21267068
- Pdlim7: (TS26, knock-in reporter) PMID:24278323
- Pds5a: (TS22, RNA in situ) PMID:14681479
- Pdxk: (TS23, RNA in situ) PMID:21267068
- Peg3: (TS21, RNA in situ)
- Per2 (period circadian clock 2): (TS23, RNA in situ) PMID:21267068
- Perp: (TS23, RNA in situ) PMID:21267068
- Pex14: (TS22, RNA in situ) PMID:14681479
- Pfkfb2: (TS22, RNA in situ) PMID:14681479
- Pfkl: (TS22, RNA in situ) PMID:14681479
- Pfkp: (TS22, RNA in situ) PMID:14681479
- Pgam1: (TS22, RNA in situ) PMID:14681479
- Pgam2: (TS22, RNA in situ) PMID:14681479
- Pgap2: (TS23, RNA in situ) PMID:21267068
- Pgcka1: (TS23, RNA in situ) PMID:21267068
- Pgk1: (TS22, RNA in situ) PMID:14681479
- Pi4k2a (phosphatidylinositol 4-kinase type 2 alpha): (TS22, RNA in situ) PMID:14681479
- Pigs: (TS22, RNA in situ) PMID:14681479
- Pigx: (TS22, RNA in situ) PMID:14681479
- Pik3r3: (TS22, RNA in situ) PMID:14681479
- Pilra (paired immunoglobin-like type 2 receptor alpha): (TS23, RNA in situ) PMID:21267068
- Pip5k1a: (TS22, RNA in situ) PMID:14681479
- Pisd: (TS22, RNA in situ) PMID:14681479
- Pitx2: (TS21, RNA in situ) PMID:39798644; (TS22, RNA in situ) PMID:14681479; 1 more
- Pklr: (TS22, RNA in situ) PMID:14681479
- Pkm: (TS22, RNA in situ) PMID:14681479
- Pkp1: (TS23, RNA in situ) PMID:21267068
- Pla2g10: (TS22, RNA in situ) PMID:14681479
- Pla2g12a (phospholipase A2, group XIIA): (TS22, RNA in situ) PMID:14681479
- Pla2g2f: (TS22, RNA in situ) PMID:14681479
- Pla2g4a: (TS23, RNA in situ) PMID:21267068; (TS22, RNA in situ) PMID:14681479
- Pla2g4e: (TS22, RNA in situ) PMID:14681479
- Pla2g7: (TS22, RNA in situ) PMID:14681479
- Plcb3: (TS22, RNA in situ) PMID:14681479
- Plcb4: (TS22, RNA in situ) PMID:14681479
- Plcd1: (TS22, RNA in situ) PMID:14681479; (TS23, RNA in situ) PMID:21267068
- Plcd3: (TS22, RNA in situ) PMID:14681479
- Plch2: (TS23, RNA in situ) PMID:21267068
- Pld3: (TS22, RNA in situ) PMID:14681479
- Plekhg3: (TS23, RNA in situ) PMID:21267068
- Plin3: (TS23, RNA in situ) PMID:21267068
- Pln: (TS22, RNA in situ) PMID:14681479
- Plpp2: (TS22, RNA in situ) PMID:14681479
- Plxna3: (TS22, RNA in situ) PMID:14681479
- Plxnb1: (TS22, RNA in situ) PMID:14681479
- Plxnb2: (TS22, RNA in situ) PMID:14681479
- Pmel: (TS22, RNA in situ) PMID:14681479
- Pno1 (partner of NOB1 homolog): (TS23, RNA in situ) PMID:21267068
- Pnp: (TS22, RNA in situ) PMID:14681479
- Pnrc1: (TS22, RNA in situ) PMID:14681479
- Pola2 (polymerase (DNA directed), alpha 2): (TS22, RNA in situ) PMID:14681479
- Pold1: (TS22, RNA in situ) PMID:14681479
- Polr3e: (TS22, RNA in situ) PMID:14681479
- Polr3h: (TS22, RNA in situ) PMID:14681479
- Por: (TS22, RNA in situ) PMID:14681479
- Pparg: (TS25, immunohistochemistry) PMID:39798644; (TS24, immunohistochemistry) PMID:39798644; 2 more
- Ppargc1a: (TS23, RNA in situ) PMID:21267068
- Ppcdc: (TS22, RNA in situ) PMID:14681479
- Ppil1: (TS23, RNA in situ) PMID:21267068
- Ppip5k2: (TS23, RNA in situ) PMID:21267068
- Ppl: (TS23, RNA in situ) PMID:21267068
- Ppme1: (TS23, RNA in situ) PMID:21267068
- Ppox: (TS22, RNA in situ) PMID:14681479
- Ppp1r3b: (TS23, RNA in situ) PMID:21267068
- Ppt1: (TS22, RNA in situ) PMID:14681479
- Prdx1: (TS22, RNA in situ) PMID:14681479
- Prickle1: (TS23, RNA in situ) PMID:21267068
- Prim1 (DNA primase, p49 subunit): (TS22, RNA in situ) PMID:14681479
- Prim2: (TS22, RNA in situ) PMID:14681479
- Prkag2: (TS22, RNA in situ) PMID:14681479
- Prkar1b: (TS22, RNA in situ) PMID:14681479
- Prkci: (TS23, RNA in situ) PMID:21267068
- Prkcz: (TS22, RNA in situ) PMID:14681479
- Prmt2: (TS22, RNA in situ) PMID:14681479
- Prodh2: (TS22, RNA in situ) PMID:14681479
- Prom2: (TS23, RNA in situ) PMID:21267068
- Prpf40a: (TS22, RNA in situ) PMID:14681479
- Prr15l: (TS23, RNA in situ) PMID:21267068
- Prss8: (TS23, RNA in situ) PMID:21267068
- Psap: (TS22, RNA in situ) PMID:14681479
- Psapl1: (TS23, RNA in situ) PMID:21267068
- Psat1: (TS22, RNA in situ) PMID:14681479
- Psca (prostate stem cell antigen): (TS28, RNA in situ) PMID:11238029
- Psen1: (TS23, RNA in situ) PMID:21267068
- Psmc3: (TS22, RNA in situ) PMID:14681479
- Psmd8: (TS23, RNA in situ) PMID:21267068
- Ptbp2: (TS22, RNA in situ) PMID:14681479
- Ptch1: (TS23, RNA in situ) PMID:21267068
- Ptgds: (TS22, RNA in situ) PMID:14681479
- Ptges: (TS22, RNA in situ) PMID:14681479
- Ptgs1 (prostaglandin-endoperoxide synthase 1): (TS22, RNA in situ) PMID:14681479
- Ptpn2: (TS23, RNA in situ) PMID:21267068
- Ptprd: (TS22, RNA in situ) PMID:14681479
- Ptpru: (TS22, RNA in situ) PMID:14681479
- Pttg1ip: (TS22, RNA in situ) PMID:14681479
- Pus3: (TS23, RNA in situ) PMID:21267068
- Pvalb: (TS22, RNA in situ) PMID:14681479
- Pycard: (TS23, RNA in situ) PMID:21267068
- Pygb: (TS22, RNA in situ) PMID:14681479
- Qars1: (TS22, RNA in situ) PMID:14681479
- Qrfprl: (TS22, RNA in situ) PMID:14681479
- Rab25 (RAB25, member RAS oncogene family): (TS23, RNA in situ) PMID:21267068
- Rab27b: (TS23, RNA in situ) PMID:21267068
- Rad54b: (TS22, RNA in situ) PMID:14681479
- Rara: (TS22, RNA in situ) PMID:14681479
- Rarb: (TS23, RNA in situ) PMID:21267068; (TS21, RNA in situ)
- Rars1: (TS22, RNA in situ) PMID:14681479
- Rasgrf1: (TS22, RNA in situ) PMID:17953485; (TS22, RNA in situ) PMID:14681479
- Rassf6: (TS23, RNA in situ) PMID:21267068
- Rassf7: (TS23, RNA in situ) PMID:21267068
- Rassf9: (TS23, RNA in situ) PMID:21267068
- Rbm4 (RNA binding motif protein 4): (TS22, RNA in situ) PMID:14681479
- Rbm47: (TS23, RNA in situ) PMID:21267068
- Rcan1: (TS22, RNA in situ) PMID:14681479
- Rcc2: (TS23, RNA in situ) PMID:21267068
- Rec8: (TS23, RNA in situ) PMID:21267068; (TS22, RNA in situ) PMID:14681479
- Reep6: (TS23, RNA in situ) PMID:21267068
- Rfx7: (TS22, RNA in situ) PMID:14681479
- Rhov: (TS23, RNA in situ) PMID:21267068
- Ripk4 (receptor-interacting serine-threonine kinase 4): (TS23, RNA in situ) PMID:21267068
- Rnf11: (TS22, RNA in situ) PMID:14681479
- Rnf128: (TS22, RNA in situ) PMID:14681479
- Rnf32 (ring finger protein 32): (TS23, RNA in situ) PMID:21267068
- Rnmt: (TS23, RNA in situ) PMID:21267068
- Robo2: (TS21, RNA in situ)
- Rpe: (TS22, RNA in situ) PMID:14681479
- Rpp14: (TS22, RNA in situ) PMID:14681479
- Rpp25: (TS22, RNA in situ) PMID:14681479
- Rrm1 (ribonucleotide reductase M1): (TS22, RNA in situ) PMID:14681479
- Rsph1: (TS22, RNA in situ) PMID:14681479
- Rtn2: (TS22, RNA in situ) PMID:14681479
- Runx1: (TS22, RNA in situ) PMID:14681479
- Runx1t1 (RUNX1 translocation partner 1): (TS22, RNA in situ) PMID:14681479
- Runx2: (TS22, RNA in situ) PMID:14681479
- Runx3: (TS22, RNA in situ) PMID:14681479
- Rxra: (TS23, RNA in situ) PMID:21267068
- Ryk: (TS22, RNA in situ) PMID:14681479
- S100a10: (TS22, RNA in situ) PMID:14681479
- S100a14: (TS23, RNA in situ) PMID:21267068
- S100a16: (TS23, RNA in situ) PMID:21267068
- Sack1f: (TS23, RNA in situ) PMID:21267068
- Sat1: (TS22, RNA in situ) PMID:14681479; (TS23, RNA in situ) PMID:21267068
- Satb1 (special AT-rich sequence binding protein 1): (TS22, RNA in situ) PMID:14681479
- Scaf4: (TS22, RNA in situ) PMID:14681479
- Scd2 (stearoyl-Coenzyme A desaturase 2): (TS22, RNA in situ) PMID:14681479
- Scd3: (TS23, RNA in situ) PMID:21267068
- Scg2: (TS22, RNA in situ) PMID:14681479
- Scx: (TS23, RNA in situ) PMID:21267068
- Sdc4: (TS23, RNA in situ) PMID:21267068
- Sdha: (TS22, RNA in situ) PMID:14681479
- Sdhc: (TS22, RNA in situ) PMID:14681479
- Sebox: (TS23, RNA in situ) PMID:21267068
- Sel1l3: (TS23, RNA in situ) PMID:21267068
- Sema3c: (TS22, RNA in situ) PMID:14681479
- Sema3d: (TS23, RNA in situ) PMID:21267068
- Sema3f: (TS23, RNA in situ) PMID:21267068
- Sema4g: (TS23, RNA in situ) PMID:21267068
- Sema5a: (TS22, RNA in situ) PMID:14681479
- Septin5 (septin 5): (TS22, RNA in situ) PMID:14681479
- Serpina5: (TS22, RNA in situ) PMID:20229239
- Serpinb5: (TS23, RNA in situ) PMID:21267068
- Sertad4b (SERTA domain containing 4B): (TS22, RNA in situ) PMID:14681479
- Setd5 (SET domain containing 5): (TS22, RNA in situ) PMID:14681479
- Setmar: (TS22, RNA in situ) PMID:14681479
- Sfn: (TS22, RNA in situ) PMID:14681479
- Sgk3: (TS22, RNA in situ) PMID:14681479
- Sh3bgr: (TS22, RNA in situ) PMID:14681479
- Shh: (TS22, RNA in situ) PMID:12074550; (TS22, RNA in situ) PMID:14681479; 2 more
- Shtn1: (TS23, RNA in situ) PMID:21267068
- Sik1: (TS22, RNA in situ) PMID:14681479; (TS23, RNA in situ) PMID:21267068
- Slc10a3 (solute carrier family 10 (sodium/bile acid cotransporter family), member 3): (TS22, RNA in situ) PMID:14681479
- Slc13a1: (TS23, RNA in situ) PMID:21267068; (TS22, RNA in situ) PMID:14681479
- Slc13a4: (TS23, RNA in situ) PMID:21267068
- Slc14a1: (TS21, RNA in situ)
- Slc15a2: (TS22, RNA in situ) PMID:14681479
- Slc16a7: (TS22, RNA in situ) PMID:14681479
- Slc1a5: (TS23, RNA in situ) PMID:21267068; (TS22, RNA in situ) PMID:14681479
- Slc22a15: (TS22, RNA in situ) PMID:14681479
- Slc22a17: (TS22, RNA in situ) PMID:14681479
- Slc25a31: (TS23, RNA in situ) PMID:21267068
- Slc27a1 (solute carrier family 27 (fatty acid transporter), member 1): (TS22, RNA in situ) PMID:14681479
- Slc27a3: (TS22, RNA in situ) PMID:14681479
- Slc27a4: (TS22, RNA in situ) PMID:14681479
- Slc30a1: (TS22, RNA in situ) PMID:14681479
- Slc30a7: (TS22, RNA in situ)
- Slc31a1: (TS22, RNA in situ) PMID:14681479
- Slc35b4: (TS22, RNA in situ) PMID:14681479
- Slc36a1: (TS23, RNA in situ) PMID:21267068
- Slc38a10: (TS22, RNA in situ) PMID:14681479
- Slc39a10: (TS23, RNA in situ) PMID:21267068
- Slc39a4: (TS22, RNA in situ) PMID:14681479
- Slc43a2: (TS23, RNA in situ) PMID:21267068
- Slc44a1: (TS23, RNA in situ) PMID:21267068
- Slc5a11: (TS23, RNA in situ) PMID:21267068
- Slc5a3: (TS22, RNA in situ) PMID:14681479
- Slc5a6: (TS23, RNA in situ) PMID:21267068
- Slc6a8: (TS22, RNA in situ) PMID:14681479
- Slc7a3: (TS23, RNA in situ) PMID:21267068
- Slc8a1: (TS22, RNA in situ) PMID:14681479
- Slco4c1 (solute carrier organic anion transporter family, member 4C1): (TS22, RNA in situ) PMID:14681479
- Slit2: (TS21, RNA in situ); (TS22, RNA in situ) PMID:14681479
- Smad1: (TS22, RNA in situ) PMID:14681479
- Smc1a: (TS22, RNA in situ) PMID:14681479
- Smim11: (TS22, RNA in situ) PMID:14681479
- Smoc2: (TS21, RNA in situ)
- Smpd2: (TS22, RNA in situ) PMID:14681479
- Snap91: (TS23, RNA in situ) PMID:21267068
- Sned1: (TS23, RNA in situ) PMID:21267068
- Snw1: (TS22, RNA in situ) PMID:14681479
- Snx31: (TS23, RNA in situ) PMID:21267068
- Snx5: (TS23, RNA in situ) PMID:21267068
- Sod1: (TS22, RNA in situ) PMID:14681479
- Son: (TS22, RNA in situ) PMID:14681479
- Sorcs1: (TS23, RNA in situ) PMID:21267068
- Sostdc1: (TS23, RNA in situ) PMID:21267068
- Sox10: (TS23, RNA in situ) PMID:22988430
- Sox11: (TS21, RNA in situ); (TS22, RNA in situ) PMID:14681479
- Sox2 (SRY (sex determining region Y)-box 2): (TS22, RNA in situ) PMID:14681479; (TS21, immunohistochemistry) PMID:39798644; 5 more
- Sox5: (TS22, RNA in situ) PMID:14681479
- Sox9: (TS22, RNA in situ) PMID:14681479
- Spcs1: (TS22, RNA in situ) PMID:14681479
- Spcs2: (TS22, RNA in situ) PMID:14681479
- Spdef: (TS22, RNA in situ) PMID:14681479
- Sphk2: (TS22, RNA in situ) PMID:14681479
- Spint2 (serine protease inhibitor, Kunitz type 2): (TS23, RNA in situ) PMID:21267068
- Spire2: (TS23, RNA in situ) PMID:21267068
- Sprr1a: (TS22, RNA in situ) PMID:14681479
- Sptlc2: (TS22, RNA in situ) PMID:14681479
- Sptlc3: (TS23, RNA in situ) PMID:21267068; (TS22, RNA in situ) PMID:14681479
- Srd5a1: (TS23, RNA in situ) PMID:21267068
- Srd5a2: (TS22, RNA in situ)
- Srebf1: (TS22, RNA in situ) PMID:14681479
- Srf: (TS23, RNA in situ) PMID:21267068
- Srgap3: (TS22, RNA in situ) PMID:14681479
- Ssh3: (TS23, RNA in situ) PMID:21267068
- St14 (suppression of tumorigenicity 14 (colon carcinoma)): (TS23, RNA in situ) PMID:21267068
- Stam2: (TS23, RNA in situ) PMID:21267068
- Stat5a (signal transducer and activator of transcription 5A): (TS22, RNA in situ) PMID:14681479; (TS23, RNA in situ) PMID:21267068
- Stat6: (TS23, RNA in situ) PMID:21267068
- Stk25: (TS22, RNA in situ) PMID:14681479
- Stk26: (TS22, RNA in situ) PMID:14681479
- Stmn3: (TS22, RNA in situ) PMID:14681479
- Stxbp2: (TS23, RNA in situ) PMID:21267068
- Sucla2: (TS22, RNA in situ) PMID:14681479
- Suclg1: (TS22, RNA in situ) PMID:14681479
- Suclg2: (TS23, RNA in situ) PMID:21267068; (TS22, RNA in situ) PMID:14681479
- Suox: (TS22, RNA in situ) PMID:14681479
- Supt16: (TS23, RNA in situ) PMID:21267068
- Suv39h2: (TS22, RNA in situ) PMID:14681479
- Svop: (TS22, RNA in situ) PMID:14681479
- Syncrip: (TS22, RNA in situ) PMID:14681479
- Syne2: (TS22, RNA in situ) PMID:14681479
- Synj1: (TS22, RNA in situ) PMID:14681479
- Syt1: (TS23, RNA in situ) PMID:21267068
- Syt10: (TS22, RNA in situ) PMID:14681479
- Syt11 (synaptotagmin XI): (TS22, RNA in situ) PMID:14681479
- Syt13: (TS22, RNA in situ) PMID:14681479
- Syt7: (TS22, RNA in situ) PMID:14681479
- T: (TS23, RNA in situ) PMID:21267068
- Tab2: (TS22, RNA in situ) PMID:14681479
- Tacr3: (TS22, RNA in situ) PMID:14681479
- Tacstd2: (TS23, RNA in situ) PMID:21267068
- Taf1d: (TS22, RNA in situ) PMID:14681479
- Tafazzin: (TS22, RNA in situ) PMID:14681479
- Tbc1d8: (TS23, RNA in situ) PMID:21267068
- Tbce: (TS23, RNA in situ) PMID:21267068
- Tbk1: (TS22, RNA in situ) PMID:14681479
- Tbr1: (TS22, RNA in situ) PMID:14681479
- Tbx18: (TS23, RNA in situ) PMID:21267068
- Tcf4: (TS22, RNA in situ) PMID:14681479
- Tcf7: (TS22, RNA in situ) PMID:14681479
- Tcf7l2: (TS22, RNA in situ) PMID:17953485; (TS22, RNA in situ) PMID:14681479
- Tdrkh: (TS21, RNA in situ)
- Tead3: (TS23, RNA in situ) PMID:9671946
- Tecr: (TS22, RNA in situ) PMID:14681479
- Tenm1 (teneurin transmembrane protein 1): (TS22, RNA in situ) PMID:14681479
- Tesk2: (TS22, RNA in situ) PMID:14681479
- Tgfbr1: (TS22, RNA in situ) PMID:14681479
- Tgif1: (TS23, RNA in situ) PMID:21267068
- Thbd: (TS23, RNA in situ) PMID:21267068
- Thrsp: (TS22, RNA in situ) PMID:14681479
- Tkt: (TS22, RNA in situ) PMID:14681479
- Tle1: (TS22, RNA in situ) PMID:14681479
- Tle2: (TS23, RNA in situ) PMID:21267068
- Tle3: (TS22, RNA in situ) PMID:14681479
- Tle5: (TS22, RNA in situ) PMID:14681479
- Tm4sf20: (TS23, RNA in situ) PMID:21267068
- Tma16: (TS23, RNA in situ) PMID:21267068
- Tmem131l: (TS22, RNA in situ) PMID:14681479; (TS22, RNA in situ) PMID:17953485
- Tmem132c: (TS23, RNA in situ) PMID:21267068
- Tmem254: (TS23, RNA in situ) PMID:21267068
- Tmem50b: (TS23, RNA in situ) PMID:21267068; (TS22, RNA in situ) PMID:14681479
- Tmem54: (TS22, RNA in situ) PMID:14681479
- Tmem70: (TS23, RNA in situ) PMID:21267068
- Tmod3: (TS22, RNA in situ) PMID:14681479
- Tnni3: (TS22, RNA in situ) PMID:14681479
- Tomm70a: (TS22, RNA in situ) PMID:14681479
- Top2a: (TS22, RNA in situ) PMID:14681479
- Tpi1: (TS22, RNA in situ) PMID:14681479
- Traf4: (TS22, RNA in situ) PMID:14681479
- Trhr: (TS22, RNA in situ) PMID:14681479
- Trim25: (TS22, RNA in situ) PMID:14681479
- Trim29: (TS23, RNA in situ) PMID:21267068
- Trit1: (TS22, RNA in situ) PMID:14681479
- Trp53bp2: (TS22, RNA in situ) PMID:14681479
- Trp53inp1: (TS22, RNA in situ) PMID:14681479
- Trp63: (TS23, immunohistochemistry); (TS24, immunohistochemistry) PMID:39798644; 1 more
- Trpv1 (transient receptor potential cation channel, subfamily V, member 1): (TS28, immunohistochemistry) PMID:16142452; (TS23, immunohistochemistry) PMID:16142452; 4 more
- Tspan12: (TS21, RNA in situ)
- Tspan13 (tetraspanin 13): (TS23, RNA in situ) PMID:21267068
- Ttr: (TS21, RNA in situ)
- Tubb4a: (TS22, RNA in situ) PMID:14681479
- Twf1: (TS22, RNA in situ) PMID:14681479
- Txnip: (TS22, RNA in situ) PMID:14681479
- Tyms: (TS22, RNA in situ) PMID:14681479
- U2af2: (TS23, RNA in situ) PMID:21267068
- Ube2d1: (TS23, RNA in situ) PMID:21267068
- Ube2e1: (TS23, RNA in situ) PMID:21267068
- Ube2k: (TS22, RNA in situ) PMID:14681479
- Ube3b: (TS22, RNA in situ) PMID:14681479
- Ube3c: (TS22, RNA in situ) PMID:14681479
- Ube4b: (TS22, RNA in situ) PMID:14681479
- Ubr4: (TS22, RNA in situ) PMID:14681479
- Uchl1: (TS22, RNA in situ) PMID:14681479
- Uchl5: (TS23, RNA in situ) PMID:21267068
- Ugt1a6a: (TS22, RNA in situ) PMID:14681479
- Ugt1a6b: (TS23, RNA in situ) PMID:21267068; (TS22, RNA in situ) PMID:14681479
- Upk1a: (TS23, RNA in situ) PMID:21267068; (TS24, immunohistochemistry) PMID:39798644; 2 more
- Upk1b: (TS23, RNA in situ) PMID:21267068
- Upk3a: (TS23, RNA in situ) PMID:21267068
- Uqcr10: (TS22, RNA in situ) PMID:14681479
- Uqcr11: (TS22, RNA in situ) PMID:14681479
- Uqcrc1: (TS22, RNA in situ) PMID:14681479
- Uqcrh: (TS22, RNA in situ) PMID:14681479; (TS23, RNA in situ) PMID:21267068
- Usp16: (TS22, RNA in situ) PMID:14681479
- Utrn: (TS23, RNA in situ) PMID:21267068
- Vdac2: (TS22, RNA in situ) PMID:14681479
- Vill: (TS23, RNA in situ) PMID:21267068
- Wars2: (TS22, RNA in situ) PMID:14681479
- Wdr31: (TS23, RNA in situ) PMID:21267068
- Wif1: (TS22, RNA in situ); (TS22, RNA in situ) PMID:14681479
- Wls: (TS22, immunohistochemistry) PMID:20549736; (TS22, RNA in situ) PMID:20549736
- Wnk1: (TS22, RNA in situ) PMID:14681479
- Wnt10a (WNT family member 10A): (TS22, RNA in situ) PMID:14681479
- Wnt10b: (TS22, RNA in situ) PMID:14681479
- Wnt4: (TS22, RNA in situ) PMID:14681479
- Wnt5a (WNT family member 5A): (TS23, RNA in situ) PMID:39798644
- Wnt6: (TS22, RNA in situ) PMID:14681479
- Wnt7a: (TS22, RNA in situ) PMID:14681479; (TS22, RNA in situ) PMID:17953485
- Wnt7b: (TS22, RNA in situ) PMID:17953485; (TS22, RNA in situ) PMID:14681479
- Wnt8a: (TS22, RNA in situ) PMID:14681479
- Xpo1: (TS22, RNA in situ) PMID:14681479
- Yars1 (tyrosyl-tRNA synthetase 1): (TS22, RNA in situ) PMID:14681479
- Yars2: (TS23, RNA in situ) PMID:21267068
- Ywhae: (TS22, RNA in situ) PMID:14681479
- Ywhag: (TS22, RNA in situ) PMID:14681479
- Ywhah: (TS22, RNA in situ) PMID:14681479
- Zbtb7b: (TS23, RNA in situ) PMID:21267068
- Zeb2: (TS22, RNA in situ) PMID:14681479
- Zfand5: (TS22, RNA in situ) PMID:14681479
- Zfhx4: (TS23, RNA in situ) PMID:21267068
- Zfp219: (TS23, RNA in situ) PMID:21267068
- Zfp281: (TS23, RNA in situ) PMID:21267068
- Zfp358: (TS22, RNA in situ) PMID:14681479
- Zfp503: (TS22, RNA in situ) PMID:14681479
- Zfp54: (TS23, RNA in situ) PMID:21267068
- Zfp788: (TS22, RNA in situ) PMID:14681479
- Zmat4: (TS23, RNA in situ) PMID:21267068
